Organism: Mus musculus
Source: miRecords validated targets

Validated targets (3):
- Arid4b (AT-rich interaction domain 4B): PMID 17575136
- LOC100048439: PMID 17575136
- Mylip (myosin regulatory light chain interacting protein): PMID 17575136

microRNA: mmu-miR-20b
